Organism: Drosophila melanogaster
Source: Alliance of Genome Resources curated wild-type expression

Genes expressed here (2):
- ato (atonal): (prepupal stage, RNA in situ) PMID:8324823; (larval stage, RNA in situ) PMID:8324823; 1 more
- Ten-m (Tenascin major): (wandering third instar larval stage, immunohistochemistry) PMID:9142491

Structure: chordotonal organ of scabellum
Any chordotonal organ (FBbt:00005215) that is part of some scabellum (FBbt:00004786).
Identifier: FBbt:00004411
Parent terms: is a adult chordotonal organ; part of scabellum
